Organism: Homo sapiens
Source: Harmonizome
curated annotations of genes with biological processes

UNC13B (positive regulation of synaptic vesicle priming; Any process that increases the frequency, rate or extent of synaptic vesicle priming. Synaptic vesicle priming is the formation of SNARE-containing complexes, bringing synaptic vesicle membrane and plasma membranes into close proximity and thereby facilitating membrane fusion. (Gene Ontology, GO_0010808))
GPC3, OXSR1 (mesonephric duct morphogenesis; The process in which the anatomical structures of the mesonephric duct are generated and organized. A mesonephric duct is a tube drains the mesonephros. (Gene Ontology, GO_0072180))
SLC18A2, SLC22A2, SLC22A3, SLC29A4 (histamine transport; The directed movement of histamine into, out of or within a cell, or between cells, by means of some agent such as a transporter or pore. Histamine is a physiologically active amine, found in plant and animal tissue and released from mast cells as part of an allergic reaction in humans. (Gene Ontology, GO_0051608))
DHDDS, DOLK, DOLPP1, NUS1P3, SRD5A3 (dolichyl diphosphate metabolic process; The chemical reactions and pathways involving dolichyl diphosphate, a diphosphorylated dolichol derivative. In eukaryotes, these function as carriers of mono- and oligosaccharide residues in the glycosylation of lipids and proteins within intracellular membranes. (Gene Ontology, GO_0046465))
GMPPB (mannoprotein biosynthetic process)
ACTB, ACTG1, CLDN19, CLDN3 (regulation of transepithelial transport)
GLS, KCTD7 (intracellular glutamate homeostasis)
GSTM3 (establishment of blood-nerve barrier; The establishment of the barrier between the perineurium of peripheral nerves and the vascular endothelium of endoneurial capillaries. The perineurium acts as a diffusion barrier, but ion permeability at the blood-nerve barrier is still higher than at the blood-brain barrier. (Gene Ontology, GO_0008065))
PARK7, SIRT3, SZT2, TNF (regulation of superoxide dismutase activity; Any process that modulates the frequency, rate or extent of superoxide dismutase activity. (Gene Ontology, GO_1901668))
DLL1, NELL1, RBPJ (blood vessel endothelial cell fate specification; The process involved in the specification of identity of a blood vessel endothelial cell. Once specification has taken place, a cell will be committed to differentiate down a specific pathway if left in its normal environment. A blood vessel endothelial cell is an endothelial cell of the vascular tree, which includes blood vessels and lymphatic vessels. (Gene Ontology, GO_0097101))
ACAA1 (phenylacetate catabolic process; The chemical reactions and pathways resulting in the breakdown of phenylacetate. (Gene Ontology, GO_0010124))
MKKS, NPHP3 (convergent extension involved in gastrulation; The morphogenetic process in which an epithelium narrows along one axis and lengthens in a perpendicular axis usually resulting in the formation of the three primary germ layers, ectoderm, mesoderm and endoderm. (Gene Ontology, GO_0060027))
NMT1, PPM1A, PPM1B (protein myristoylation; The covalent attachment of a myristoyl group to a protein. (Gene Ontology, GO_0018377))
EPHA3, EPHA4 (fasciculation of motor neuron axon; The collection of motor neuron axons into a bundle of rods, known as a fascicle. (Gene Ontology, GO_0097156))
SUPV3L1 (mitochondrial RNA surveillance; The set of processes involved in identifying and degrading defective or aberrant RNAs that takes place in the mitochondrion. (Gene Ontology, GO_2000827))
CDH26, HMGB1, NKG7, RSAD2, STOML2, TNFSF4 (CD4-positive, alpha-beta T cell activation; The change in morphology and behavior of a CD4-positive, alpha-beta T cell resulting from exposure to a mitogen, cytokine, chemokine, cellular ligand, or an antigen for which it is specific. (Gene Ontology, GO_0035710))
C1QA, C3, ITGAM (vertebrate eye-specific patterning)
LOC100507537, MYH7 (regulation of twitch skeletal muscle contraction; Any process that modulates the frequency, rate or extent of twitch skeletal muscle contraction. (Gene Ontology, GO_0014724))
SLC1A1, SLC1A2, SLC1A3 (D-aspartate transport; The directed movement of D-aspartate, the D-enantiomer of the anion of (2R)-2-aminobutanedioic acid, into, out of or within a cell, or between cells, by means of some agent such as a transporter or pore. (Gene Ontology, GO_0070777))
DHX8, DNAJC17, TFIP11 (spliceosomal complex disassembly; Disassembly of a spliceosomal complex with the ATP-dependent release of the product RNAs, one of which is composed of the joined exons. In cis splicing, the other product is the excised sequence, often a single intron, in a lariat structure. (Gene Ontology, GO_0000390))
NAXE (pyridine nucleotide metabolic process; The chemical reactions and pathways involving a pyridine nucleotide, a nucleotide characterized by a pyridine derivative as a nitrogen base. (Gene Ontology, GO_0019362))
HAS1, HAS2, HAS3 (extracellular polysaccharide biosynthetic process; The chemical reactions and pathways resulting in the formation of polysaccharides used in extracellular structures. (Gene Ontology, GO_0045226))
PTF1A, SRP54 (exocrine pancreas development; The process whose specific outcome is the progression of the exocrine pancreas over time, from its formation to the mature structure. The exocrine pancreas produces and store zymogens of digestive enzymes, such as chymotrypsinogen and trypsinogen in the acinar cells. (Gene Ontology, GO_0031017))
PNKD, SLC30A1, SYT11 (negative regulation of neurotransmitter transport; Any process that stops, prevents, or reduces the frequency, rate or extent of the directed movement of a neurotransmitter into, out of or within a cell, or between cells, by means of some agent such as a transporter or pore. (Gene Ontology, GO_0051589))
CD81 (CD4-positive, alpha-beta T cell costimulation; The process of providing, via surface-bound receptor-ligand pairs, a second, antigen-independent, signal in addition to that provided by the T cell receptor to augment CD4-positive, alpha-beta T cell activation. (Gene Ontology, GO_0035783))
DHRS9 (9-cis-retinoic acid biosynthetic process; The chemical reactions and pathways resulting in the formation of 9-cis-retinoic acid, a metabolically active vitamin A derivative. (Gene Ontology, GO_0042904))
FGF10 (positive regulation of urothelial cell proliferation; Any process that activates or increases the rate or extent of urothelial cell proliferation. (Gene Ontology, GO_0050677))
BMP4, NKX2-1, SOX11, TCF21, WNT7B (lung morphogenesis; The process in which the anatomical structures of the lung are generated and organized. (Gene Ontology, GO_0060425))
DHFR, DHFR2 (dihydrofolate metabolic process; The chemical reactions and pathways involving dihydrofolate, the dihydroxylated derivative of folate. (Gene Ontology, GO_0046452))
PAOX (spermine catabolic process; The chemical reactions and pathways resulting in the breakdown of spermine, a polybasic amine found in human sperm, in ribosomes and in some viruses and involved in nucleic acid packaging. (Gene Ontology, GO_0046208))

Collection: GO Biological Process Annotations 2023
